# RBMS3-AS3

Organism: Homo sapiens
Source: Enrichr library lncHUB lncRNA Co-Expression
Set type: genes whose expression correlates most with the named gene across public RNA-seq samples
Resource: https://amp.pharm.mssm.edu/lnchub/

Genes (100):
AKAP6, AKT3, ARL2, ARMCX1, B4GAT1, BEX1, BEX2, BEX4, BSCL2, C16orf86, CACNA2D1, CAND2, CBX6, CBX7, CCDC181, CCDC184, CDS2, CFAP20, CIRBP, CNPY4, CNRIP1, COX7A1, CPT1C, DDX24, DMRTC1,
DMRTC1B, DNAJC18, DUSP26, EID1, EID2B, FAIM2, FAM163A, FAM229B, FBLL1, FIMP1, FKBP7, GABARAPL2, GFRA2, GNG2, GNL1, GPRASP1, GPRASP2, HABP4, HAND2, IFI27L2, INAFM2, JAM3, JAZF1, KIAA1614, LIX1L,
LURAP1, MAP6, MDP1, MORN4, NAP1L5, NKIRAS1, NLRP1, OAZ2, P2RX6, PCBP3, PHF1, PKIA, PLPP7, POLR3GL, PPP1R3F, PRCD, R3HCC1, RBMS3, REEP2, RILPL1, RIPPLY2, RTL5, RTL8C, RUNDC3A, SERP2,
SGCE, SHF, SLC22A17, SLIT3, SNRPN, SNURF, SOBP, ST3GAL3, STOML1, TAMALIN, TCEAL2, TCEAL5, TCEAL7, TERF2IP, TLX2, TOMM7, TREH, TRPC1, TSPYL2, TSTD2, USP11, VAMP2, YPEL4, ZNF25, ZNF540
